Organism: Mus musculus
Source: Gene Ontology annotations
Aspect: biological process
Evidence codes: IDA direct assay; IGI genetic interaction; IMP mutant phenotype

Genes annotated directly (48):
- Add1 (adducin 1): acts upstream of or within, IMP PMID:18723693
- Fh1 (fumarate hydratase 1): acts upstream of or within, IMP (occurs in loop of Henle) PMID:17418408
- Sox9 (SRY (sex determining region Y)-box 9): acts upstream of or within, IMP PMID:24218621
- Prdm14 (PR domain containing 14): acts upstream of or within, IMP PMID:18622394
- Bax (BCL2-associated X protein): acts upstream of or within, IMP (occurs in cerebellum Purkinje cell layer) PMID:11413548; IMP (occurs in bed nucleus of stria terminalis) PMID:15342910; IMP (occurs in hypothalamus periventricular zone) PMID:15342910
- Epsti1 (epithelial stromal interaction 1): acts upstream of or within, IMP PMID:29217193
- Nos3 (nitric oxide synthase 3, endothelial cell): involved in, IGI with Notch1 (occurs in aortic valve; part of aortic valve morphogenesis) PMID:27107132
- Ptpn11 (protein tyrosine phosphatase, non-receptor type 11): acts upstream of or within, IGI with Kras PMID:24675817; IMP PMID:24675817
- Sash3 (SAM and SH3 domain containing 3): acts upstream of or within, IMP (occurs in spleen) PMID:16227612; IMP (occurs in thymus) PMID:16227612; IMP (occurs in Peyer's patch) PMID:16227612; IMP (occurs in lymph node) PMID:16227612
- Nfix (nuclear factor I/X): involved in, IMP PMID:25331604; IMP PMID:27965439
- Gata1 (GATA binding protein 1): acts upstream of or within, IGI with Gata2 PMID:14504093
- Tuba1a (tubulin, alpha 1A): involved in, IMP PMID:21875651
- Akt3 (Akt serine/threonine kinase 3): acts upstream of or within, IMP PMID:15713641
- Csf1 (colony stimulating factor 1 (macrophage)): acts upstream of or within, IMP (occurs in blood) PMID:9215625; IMP (occurs in spleen) PMID:9215625; IMP (occurs in bone marrow) PMID:9215625
- Klhl10 (kelch-like 10): acts upstream of or within, IMP PMID:15136734
- Vps54 (VPS54 GARP complex subunit): acts upstream of or within, IMP PMID:8815872 | involved in, IMP PMID:24349357
- Rac3 (Rac family small GTPase 3): acts upstream of or within, IGI with Rac1 PMID:23258346
- Flt3 (FMS-like tyrosine kinase 3): acts upstream of or within, IMP PMID:20457904; IGI with Kmt2a PMID:22674806
- Col14a1 (collagen, type XIV, alpha 1): acts upstream of or within, IMP (occurs in ventricle cardiac muscle) PMID:22906538
- Il7 (interleukin 7): acts upstream of or within, IMP (occurs in thymus) PMID:9252127
- F2r (coagulation factor II thrombin receptor): acts upstream of or within, IMP (occurs in lymph node) PMID:18305483
- Minar2 (membrane integral NOTCH2 associated receptor 2): acts upstream of or within, IMP PMID:35727972
- Coro1a (coronin, actin binding protein 1A): acts upstream of or within, IMP PMID:18836449
- Ildr2 (immunoglobulin-like domain containing receptor 2): acts upstream of or within, IMP (occurs in pancreas) PMID:18654634
- Lipa (lipase A, lysosomal acid type): acts upstream of or within, IMP (occurs in respiratory bronchiole) PMID:14644759
- Rpa1 (replication protein A1): acts upstream of or within, IMP PMID:15965476
- Flt3l (FMS-like tyrosine kinase 3 ligand): acts upstream of or within, IDA PMID:21048959; IGI with Pth PMID:21048959
- Brinp1 (bone morphogenic protein/retinoic acid inducible neural specific 1): acts upstream of or within, IMP PMID:29960053
- Fsip1 (fibrous sheath-interacting protein 1): acts upstream of or within, IMP PMID:33901807
- Fosl2 (fos-like antigen 2): acts upstream of or within, IMP PMID:24464219; IDA PMID:33655757
- Tex15 (testis expressed gene 15 meiosis and synapsis associated): acts upstream of or within, IMP PMID:18283110
- Pantr2 (POU domain, class 3, transcription factor 3 adjacent noncoding transcript 2): acts upstream of or within, IMP PMID:24381249
- Trgc1 (T cell receptor gamma, constant 1): acts upstream of or within, IMP PMID:15345225
- P2rx7 (purinergic receptor P2X, ligand-gated ion channel, 7): acts upstream of or within, IMP (occurs in metanephros) PMID:16969386
- Smo (smoothened, frizzled class receptor): acts upstream of or within, IDA PMID:23680462
- Vegfa (vascular endothelial growth factor A): acts upstream of or within, IMP PMID:22886301
- Ccr2 (C-C motif chemokine receptor 2): acts upstream of or within, IMP PMID:9342361
- Gata2 (GATA binding protein 2): acts upstream of or within, IGI with Gata1 PMID:14504093; IMP (occurs in bone marrow) PMID:15811962
- Bcl2 (B cell leukemia/lymphoma 2): acts upstream of or within, IMP (occurs in guard hair) PMID:16427619; IMP (occurs in thymus) PMID:9241272
- Rac1 (Rac family small GTPase 1): acts upstream of or within, IGI with Rac3 PMID:23258346
- Kras (Kras proto-oncogene, GTPase): acts upstream of or within, IGI with Ptpn11 PMID:24675817
- Notch1 (notch 1): involved in, IGI with Nos3 (occurs in aortic valve; part of aortic valve morphogenesis) PMID:27107132
- Pth (parathyroid hormone): acts upstream of or within, IGI with Flt3l PMID:21048959
- Nfkbiz (nuclear factor of kappa light polypeptide gene enhancer in B cells inhibitor, zeta): involved in, IMP PMID:26019294
- Cd7 (CD7 antigen): acts upstream of or within, IMP (occurs in thymus) PMID:9637484
- Gigyf2 (GRB10 interacting GYF protein 2): acts upstream of or within, IMP PMID:19744960
- Kmt2a (lysine (K)-specific methyltransferase 2A): acts upstream of or within, IGI with Flt3 PMID:22674806
- Il20rb (interleukin 20 receptor beta): acts upstream of or within, IMP PMID:19124723

Further genes annotated to more specific terms (6):
Elp6, Epg5, Gnat2, Prdx5, Vhl, Xiap

GO term: homeostasis of number of cells within a tissue
Any biological process involved in the maintenance of the steady-state number of cells within a population of cells in a tissue.
Identifier: GO:0048873
Parent terms: is a tissue homeostasis; is a homeostasis of number of cells
Child terms with annotated genes: homeostasis of number of retina cells (4); regulation of cell proliferation involved in tissue homeostasis (1); regulation of apoptosis involved in tissue homeostasis (2)
